rRNA methyltransferase activity
Aspergillus nidulans FGSC A4, Gene Ontology annotations

Catalysis of the transfer of a methyl group from S-adenosyl-L-methionine to a nucleoside residue in an rRNA molecule. The methyl group can be transfered to the nucleobase or to the ribose group of the nucleoside.

Identifier: GO:0008649
Parent terms: is a RNA methyltransferase activity; is a S-adenosylmethionine-dependent methyltransferase activity; is a catalytic activity, acting on a rRNA
Child terms with annotated genes: rRNA (adenine) methyltransferase activity (3); rRNA (cytosine) methyltransferase activity (3); rRNA (guanine) methyltransferase activity (4); rRNA (uridine) methyltransferase activity (3); rRNA (pseudouridine) methyltransferase activity (1)
Aspect: molecular function
Evidence codes: IBA biological aspect of ancestor; IEA electronic annotation

Genes annotated directly (3):
- spb1 (rRNA methyltransferase spb1): enables, IEA
- ANIA_00745 (rRNA 2'-O-methyltransferase fibrillarin family protein): enables, IBA
- ANIA_03038 (rRNA 2'-O-methyltransferase fibrillarin-like protein): enables, IBA

Further genes annotated to more specific terms (12):
- ANIA_05789 (18S rRNA methyltransferase BUD23)
- ANIA_01957 (TrmH family RNA methyltransferase)
- ANIA_05871 (25S rRNA (adenine645-N1)-methyltransferase)
- ANIA_03313 (dimethyladenosine transferase)
- ANIA_00625 (rRNA (cytosine-C5-)-methyltransferase RCM1)
- ANIA_10721 (RNA methylation protein TRM112)
- ANIA_08849 (25S rRNA (uracil2634-N3)-methyltransferase)
- ANIA_08073 (rRNA (cytosine-C5-)-methyltransferase NOP2)
- ANIA_10940 (uncharacterized protein)
- ANIA_00757 (tRNA (cytosine-C5-)-methyltransferase)
- ANIA_02759 (18S rRNA pseudouridine methyltransferase)
- ANIA_08855 (25S rRNA (adenine2142-N1)-methyltransferase)
